GO term: valyl-tRNA aminoacylation
Species: Pseudomonas aeruginosa PAO1
Database: Gene Ontology annotations
Description: The process of coupling valine to valyl-tRNA, catalyzed by valyl-tRNA synthetase. The valyl-tRNA synthetase is a class-I synthetase. The activated amino acid is transferred to the 2'-OH group of a valine-accetping tRNA. The 2'-O-aminoacyl-tRNA will ultimately migrate to the 3' position via transesterification.
Identifier: GO:0006438
Parent terms: is a tRNA aminoacylation for protein translation
Aspect: biological process
Evidence codes: IBA biological aspect of ancestor; IEA electronic annotation

Genes annotated directly (1):
- valS (valine--tRNA ligase): involved in, IEA; IBA
